Relations of Homo sapiens NTHL1 in curated interaction databases, through Pathway Commons

NTHL1 interacts with A1BG (BIND) [PMID 15260972]; ANOS1 (BioGRID) [PMID 33961781]; BRD3 (BioGRID) [PMID 30554943]; CAMKK1 (IntAct/BioGRID) [PMID 26496610]; CIAO2B (BioGRID) [PMID 23891004]; CYB561D2 (BioGRID) [PMID 33961781]; DDRGK1 (BioGRID) [PMID 32807901]; EGFR (BioGRID) [PMID 28065597]; EMX2 (BioGRID) [PMID 33961781]; ENG (IntAct/BioGRID) [PMID 31540324]; ERCC5 (BioGRID/HPRD) [PMID 9927729, 15358233]; ESR1 (IntAct/BioGRID) [PMID 31527615]; GAPDHS (IntAct/BioGRID) [PMID 17353931]; H2BC21 (BioGRID) [PMID 35271311]; H3-3A (BioGRID) [PMID 36089195]; H3-3B (BioGRID) [PMID 36089195]; H4C1 (BioGRID) [PMID 30804502]; H4C11 (BioGRID) [PMID 30804502]; H4C12 (BioGRID) [PMID 30804502]; H4C13 (BioGRID) [PMID 30804502]; H4C14 (BioGRID) [PMID 30804502]; H4C15 (BioGRID) [PMID 30804502]; H4C16 (BioGRID) [PMID 30804502]; H4C2 (BioGRID) [PMID 30804502]; H4C3 (BioGRID) [PMID 30804502].
NTHL1 interacts with H4C4 (BioGRID) [PMID 30804502]; H4C5 (BioGRID) [PMID 30804502]; H4C6 (BioGRID) [PMID 30804502]; H4C8 (BioGRID) [PMID 30804502]; H4C9 (BioGRID) [PMID 30804502]; HECW2 (BioGRID) [PMID 24163370]; HMGN5 (BioGRID) [PMID 35271311]; HNF4A (BIND) [PMID 14988562]; HTRA4 (IntAct/BioGRID) [PMID 31470122]; IL31RA (BioGRID) [PMID 33961781]; KCNE3 (BioGRID) [PMID 33961781]; MINDY3 (IntAct/BioGRID) [PMID 28514442, 33961781]; MMS19 (BioGRID) [PMID 22678362]; MOV10 (BioGRID) [PMID 22658674]; MRM3 (IntAct/BioGRID) [PMID 17353931]; MYH4 (BioGRID) [PMID 17353931]; MYH7 (IntAct/BioGRID) [PMID 17353931]; NUDT1 (IntAct/BioGRID) [PMID 17353931]; NUMA1 (BioGRID) [PMID 35271311]; NXF1 (BioGRID) [PMID 22658674]; PABPC1 (IntAct) [PMID 26496610]; PCNA (BioGRID) [PMID 15358233]; PLEKHA4 (BioGRID) [PMID 31091453]; POU4F1 (BioGRID) [PMID 33961781]; PTDSS1 (BioGRID) [PMID 33961781].
NTHL1 interacts with RAF1 (BioGRID) [PMID 36244648]; RBL1 (IntAct) [PMID 17353931]; RINL (BioGRID) [PMID 33961781]; RPA1 (BioGRID) [PMID 24332808]; RPA2 (BioGRID) [PMID 24332808]; RPA3 (BioGRID) [PMID 24332808]; RPL10 (IntAct/BioGRID) [PMID 26496610]; RPL27 (BioGRID) [PMID 35271311]; SLC16A8 (BioGRID) [PMID 33961781]; SRPK2 (BioGRID) [PMID 26167880]; TP53 (BIND/BioGRID) [PMID 15358233]; ZC3HAV1 (BioGRID) [PMID 22939629]; ZRANB1 (BioGRID) [PMID 35944360].